Organism: Caenorhabditis elegans
Source: Alliance of Genome Resources disease annotations
Evidence codes: IEA electronic annotation

Associated genes (22):
- ver-4 (Tyrosine-protein kinase receptor ver-4): implicated via orthology, IEA based on FLT1 (Hsa), KDR (Hsa) | marker via orthology, IEA based on FLT1 (Hsa)
- sod-3 (Superoxide dismutase): implicated via orthology, IEA based on SOD2 (Hsa)
- gst-1 (Glutathione S-transferase P): implicated via orthology, IEA based on GSTP1 (Hsa)
- Y45G12C.3 (GST N-terminal domain-containing protein): implicated via orthology, IEA based on GSTP1 (Hsa)
- daf-2 (Insulin-like receptor subunit beta;Protein kinase domain-containing protein;receptor protein-tyrosine kinase): marker via orthology, IEA based on IGF1R (Hsa)
- pvf-1 (Platelet-derived growth factor (PDGF) family profile domain-containing protein): marker via orthology, IEA based on PDGFB (Hsa)
- gst-23 (Glutathione S-transferase): implicated via orthology, IEA based on GSTM1 (Hsa), GSTP1 (Hsa); IEA based on GSTP1 (Hsa)
- mthf-1 (putative methylenetetrahydrofolate reductase (NADPH)): implicated via orthology, IEA based on MTHFR (Hsa)
- gst-41 (glutathione transferase): implicated via orthology, IEA based on GSTP1 (Hsa)
- ver-3 (Tyrosine-protein kinase receptor ver-3): implicated via orthology, IEA based on FLT1 (Hsa), KDR (Hsa) | marker via orthology, IEA based on FLT1 (Hsa)
- F56A4.4 (GST N-terminal domain-containing protein): implicated via orthology, IEA based on GSTP1 (Hsa)
- gst-25 (Glutathione S-transferase): implicated via orthology, IEA based on GSTP1 (Hsa)
- F59F5.3 (Protein kinase domain-containing protein): marker via orthology, IEA based on PDGFRB (Hsa)
- poml-2 (Arylesterase): implicated via orthology, IEA based on PON1 (Hsa) | marker via orthology, IEA based on PON1 (Hsa)
- poml-4 (Arylesterase): implicated via orthology, IEA based on PON1 (Hsa) | marker via orthology, IEA based on PON1 (Hsa)
- poml-3 (SMP-30/Gluconolactonase/LRE-like region domain-containing protein): implicated via orthology, IEA based on PON1 (Hsa) | marker via orthology, IEA based on PON1 (Hsa)
- F56A4.3 (GST N-terminal domain-containing protein): implicated via orthology, IEA based on GSTP1 (Hsa)
- sod-2 (Superoxide dismutase): implicated via orthology, IEA based on SOD2 (Hsa)
- ver-1 (Protein ver-1): implicated via orthology, IEA based on FLT1 (Hsa), KDR (Hsa) | marker via orthology, IEA based on FLT1 (Hsa)
- mec-6 (Mechanosensory abnormality protein 6): implicated via orthology, IEA based on PON1 (Hsa) | marker via orthology, IEA based on PON1 (Hsa)
- nex-2 (Annexin): marker via orthology, IEA based on ANXA5 (Hsa)
- gst-10 (Glutathione S-transferase P 10;glutathione transferase): implicated via orthology, IEA based on GSTM1 (Hsa), GSTP1 (Hsa); IEA based on GSTP1 (Hsa)

Disease: Kuhnt-Junius degeneration
A form of RETINAL DEGENERATION in which abnormal CHOROIDAL NEOVASCULARIZATION occurs under the RETINA and MACULA LUTEA, causing bleeding and leaking of fluid. This leads to bulging and or lifting of the macula and the distortion or destruction of central vision.
Identifier: DOID:10873
Synonyms: exudative age-related macular degeneration; Exudative Macular Degeneration; exudative senile macular degeneration of retina; Neovascular Age-Related Macular Degeneration; Wet Macular Degeneration; Wet Macular Degenerations
Parent terms: is a degeneration of macula and posterior pole; is a macular degeneration
